# PCMT1

Organism: Homo sapiens
Source: Harmonizome dataset Pathway Commons Protein-Protein Interactions
Set type: interacting protein
Association: protein-protein associations from low-throughput or high-throughput protein-protein interaction data
Measurement: association by data aggregation

protein-L-isoaspartate (D-aspartate) O-methyltransferase. This gene encodes a member of the type II class of protein carboxyl methyltransferase enzymes. The encoded enzyme plays a role in protein repair by recognizing and converting D-aspartyl and L-isoaspartyl residues resulting from spontaneous deamidation back to the normal L-aspartyl form. The encoded protein may play a protective role in the pathogenesis of Alzheimer's disease, and single nucleotide polymorphisms in this gene have been associated with spina bifida and premature ovarian failure. Alternatively spliced transcript variants encoding multiple isoforms have been observed for this gene. [provided by RefSeq, Oct 2011] (NCBI Entrez Gene Database, 5110)

Genes (1233):
AAK1, AAMP, AARS1, ABCE1, ABLIM1, ABLIM3, ACACA, ACACB, ACAD11, ACAT1, ACLY, ACO2, ACP1, ACSM3, ACTA2, ACTB, ACTBL2, ACTC1, ACTG1, ACTG2, ACTN1, ACTN4, ACTR2, ACTR3, ADAMTSL4,
ADCY8, AFDN, AGL, AGO1, AGO2, AGO3, AHCY, AHSA1, AIFM1, AIMP2, AK2, AKR7A2, ALB, ALDH18A1, ALDH1B1, ALDH3A2, ALDOA, ALYREF, AMPD1, ANAPC1, ANK2, ANKFY1, ANKHD1, ANKRD17, ANP32B,
ANXA1, ANXA2, ANXA6, AP2A1, AP2B1, AP2M1, AP2S1, APOA1, APOA2, APOBEC3B, APOE, APRT, ARCN1, ARF5, ARG1, ARL2, ARPC1A, ARPC2, ARPC3, ARPC4, ARPC5, ATAD3A, ATG16L1, ATG3, ATG4A,
ATG4B, ATG5, ATG7, ATP1A1, ATP2A2, ATP5F1A, ATP5F1B, ATP5F1C, ATP5ME, ATP6V1B2, ATP6V1G2, ATXN2L, AURKA, AZGP1, BAG2, BAG4, BCL2L2-PABPN1, BCLAF1, BEND5, BLVRB, BOLA2, BUB3, BYSL, C10orf90, C18orf32,
C1QBP, CACYBP, CAD, CALM1, CALR, CAMK2D, CAND1, CANX, CAPN1, CAPNS1, CAPRIN1, CAPZA1, CAPZB, CARM1, CBL, CBLB, CBR1, CBX3, CCAR1, CCM2L, CCT2, CCT3, CCT4, CCT5, CCT6A,
CCT7, CCT8, CD2AP, CD40, CD59, CDC42, CDC5L, CDCA4, CDH1, CDK1, CDK2, CDSN, CFL1, CFL2, CFTR, CHCHD3, CHD3, CHD4, CHMP2A, CHMP4B, CHTOP, CIRBP, CIZ1, CKAP4, CKB,
CLCA1, CLIC1, CLINT1, CLPX, CLTA, CLTC, CLTCL1, CNBP, CNOT1, COASY, COPA, COPB1, COPS5, CORO1B, CORO1C, COXFA4, CPAP, CPSF6, CPSF7, CREBBP, CRKL, CSE1L, CSNK1A1, CSNK2A1, CSNK2A2,
CSNK2B, CSTA, CSTB, CTPS1, CTSA, CTSD, CTSH, CTTN, CUL1, CUL2, CUL3, CUL9, CYB5R4, CYCS, CYP2C8, DAP3, DAPK3, DARS1, DARS2, DAZAP1, DBN1, DCD, DDOST, DDX1, DDX17,
DDX18, DDX20, DDX21, DDX24, DDX39B, DDX3X, DDX3Y, DDX4, DDX41, DDX42, DDX5, DDX6, DECR1, DEGS1, DENND3, DGAT2L7P, DHX15, DHX16, DHX30, DHX36, DHX8, DHX9, DIAPH1, DLAT, DLD,
DLST, DNAJA1, DNAJA2, DNAJA3, DNAJB1, DNAJB11, DNAJC10, DNAJC7, DNM2, DNMT1, DOCK7, DOK1, DOK7, DPF2, DRG1, DSG1, DSG4, DSP, DST, DUT, DYNC1H1, DYNC1LI1, DYNC2H1, DYNLL1, DYRK2,
EBNA1BP2, ECH1, EDC4, EEF1A1, EEF1A1P5, EEF1A2, EEF1B2, EEF1D, EEF1G, EEF2, EFTUD2, EGFR, EIF1B, EIF2AK2, EIF2S1, EIF3A, EIF3C, EIF3D, EIF3E, EIF3I, EIF3K, EIF3L, EIF4A1, EIF4A3, EIF4E,
EIF4G1, EIF4G2, EIF4H, EIF5A, EIF5A2, ELAVL1, ELOB, ELOC, EMD, ENO1, ENO2, EPB41, EPN1, EPPK1, EPRS1, EPS15, EPS15L1, ERH, ERLIN1, ESD, ESYT1, ETF1, EWSR1, EXO1, EXOSC2,
EXOSC3, F8, FAM120A, FAM91A1, FARSB, FASN, FAT1, FAU, FBL, FBXO3, FERMT3, FKBP4, FLG, FLG2, FLII, FLNA, FLNB, FLNC, FLOT1, FN1, FOXK1, FOXK2, FSCN1, FTO, FTSJ3,
FUBP1, FUBP3, FUS, FYCO1, G3BP1, G3BP2, GABARAP, GABARAPL2, GALK1, GANAB, GAPDH, GARS1, GART, GCN1, GDI1, GFAP, GGH, GLO1, GLRX3, GM2A, GMDS, GMFB, GMPS, GNA11, GNAI3,
GNB1L, GOLGA7, GP1BB, GPC6, GPI, GRB2, GRN, GRPEL1, GRWD1, GSN, GSTK1, GSTM1, GSTM3, GSTP1, GTF2B, GTF2I, GTF3C3, GTPBP4, GUCY2F, H1-10, H1-2, H1-4, H2AC12, H2AC13, H2AC14,
H2AC19, H2AC20, H2AC25, H2AC4, H2AC6, H2AC7, H2AJ, H2BC11, H2BC12, H2BC12L, H2BC13, H2BC14, H2BC15, H2BC17, H2BC18, H2BC21, H2BC26, H2BC3, H2BC5, H2BC7, H2BC9, H3-3A, H3-4, H3C15, H3C2,
H4C6, HACD3, HADHA, HADHB, HAX1, HBA2, HBD, HBE1, HBG1, HBG2, HBZ, HCFC1, HCFC2, HCLS1, HDAC5, HEATR1, HERC2, HIP1, HIP1R, HK2, HLA-B, HMGA1, HMGB2, HNF4A, HNRNPA0,
HNRNPA1, HNRNPA2B1, HNRNPA3, HNRNPAB, HNRNPC, HNRNPCL1, HNRNPD, HNRNPDL, HNRNPF, HNRNPH1, HNRNPH2, HNRNPH3, HNRNPK, HNRNPL, HNRNPM, HNRNPR, HNRNPU, HNRNPUL1, HNRNPUL2, HP1BP3, HSD17B10, HSP90AA1, HSP90AA2P, HSP90AB1, HSP90AB2P,
HSP90B1, HSPA1B, HSPA1L, HSPA2, HSPA4, HSPA4L, HSPA5, HSPA6, HSPA7, HSPA8, HSPA9, HSPB1, HSPD1, HSPE1, HSPH1, HTRA1, HUWE1, HYOU1, IARS1, IGF2BP1, IGF2BP2, IGF2BP3, IGF2R, IGHG1, IKBKE,
ILF2, ILF3, IMMT, IMPDH2, INPPL1, IPO5, IPO7, IQCB1, IQGAP1, IQGAP2, IQSEC1, IRGQ, IRS4, IST1, ITGA4, ITGA5, ITPR3, ITSN2, JUN, JUP, KARS1, KCNH2, KEAP1, KHDRBS1, KHSRP,
KIDINS220, KIF2C, KIF5B, KLHL12, KPNA2, KPNB1, KRT1, KRT10, KRT13, KRT14, KRT16, KRT17, KRT18, KRT19, KRT2, KRT24, KRT27, KRT3, KRT31, KRT32, KRT33B, KRT35, KRT5, KRT6A, KRT6B,
KRT6C, KRT7, KRT71, KRT75, KRT76, KRT77, KRT78, KRT8, KRT80, KRT81, KRT82, KRT85, KRT9, KYAT3, LANCL1, LARP1, LARS1, LDHA, LDHB, LGALS1, LGALS3BP, LGALS4, LIMA1, LIN7A, LIN7C,
LMNA, LMNB1, LMO7, LONP1, LRPPRC, LRRC15, LRRC47, LRRC59, LRRFIP2, LSM12, LSM3, LTV1, LUC7L2, LUZP1, LYAR, LYPLA1, LYPLA2, MACC1, MACF1, MACROD1, MACROH2A1, MAN1B1, MAP1A, MAP1B, MAP1LC3A,
MAP1LC3B, MAP1S, MAP4, MAP7, MAP7D1, MAPK1, MAPRE1, MARS1, MAT2A, MATR3, MAX, MBNL1, MCC, MCCC1, MCCC2, MCM2, MCM3, MCM4, MCM5, MCM7, MDH2, MDN1, MEMO1, MGME1, MIF,
MKI67, MMP2, MOV10, MPP2, MPRIP, MRPL12, MRPL19, MRPL43, MRPS11, MRPS14, MRPS22, MRPS23, MRPS27, MRTO4, MSH6, MTAP, MTHFD1, MTHFD1L, MTPN, MTREX, MYBBP1A, MYC, MYCBP2, MYH10, MYH14,
MYH9, MYL12A, MYL6, MYO18A, MYO1A, MYO1B, MYO1C, MYO3B, MYO6, NAA15, NAA38, NACA, NANS, NAP1L1, NAP1L4, NAPA, NBR1, NCBP1, NCOA5, NDUFA2, NDUFS1, NDUFS3, NEDD4, NEDD8, NEK1,
NEK9, NEXN, NFKB1, NHERF1, NHERF2, NIPSNAP1, NIPSNAP2, NME1, NOC3L, NOM1, NONO, NOP2, NOP56, NOTCH2, NPM1, NQO1, NRF1, NSMAF, NSUN2, NTPCR, NUCLEOLIN, NUDC, NUDT1, NUDT21, NUFIP2,
NUP155, NUP188, NUP210, NUP214, NUP88, NUP93, NUP98, OAT, OCIAD2, OCRL, OGT, P4HB, PABPC1, PABPC4, PABPN1, PACS1, PAFAH1B3, PAICS, PAIP2, PAK2, PARP1, PAWR, PC, PCBP1, PCBP2,
PCCA, PCCB, PCM1, PCNA, PDCD10, PDCD6, PDCD6IP, PDHA1, PDHB, PDIA3, PDIA6, PDLIM7, PDXK, PEBP1, PEF1, PES1, PFDN2, PFKL, PFKP, PFN1, PFN2, PGAM5, PHB1, PHB2, PHF5A,
PHGDH, PI4KA, PICALM, PIK3R2, PIN1, PKM, PKP1, PLEC, PLOD1, PLOD3, PLRG1, PLS3, PMVK, PNP, POFUT2, POLR2A, POLR2B, POLR2E, POT1, POTEE, POTEF, PPA1, PPIA, PPID, PPIH,
PPIL1, PPP1CA, PPP1CB, PPP1CC, PPP1R12A, PPP1R9B, PPP2CA, PPP2CB, PPP2R1A, PPP2R1B, PPP2R2B, PPP3CA, PPP3CB, PPP4C, PPP6R3, PPT1, PRDX1, PRDX2, PRDX3, PRDX4, PRDX6, PRKAR2A, PRKCI, PRKDC, PRMT1,
PRMT5, PRPF19, PRPF3, PRPF38B, PRPF39, PRPF40A, PRPF6, PRPF8, PRPH, PRRC2C, PRSS1, PSAP, PSD4, PSIP1, PSMA1, PSMA4, PSMA7, PSMB1, PSMB2, PSMB5, PSMB7, PSMC5, PSMC6, PSMD11, PSMD12,
PSMD13, PSMD2, PSMD3, PSMD9, PSME3, PSPC1, PTBP1, PTGES3, PTMA, PTPN11, PTPN23, PUF60, PUM1, PURA, PWP1, PYCR1, PYGL, QARS, QKI, R3HCC1, RAB10, RAB11FIP5, RAB35, RAC1, RAC2,
RACGAP1, RACK1, RAD23A, RAE1, RAI14, RAN, RANBP1, RANBP2, RANBP6, RAP1B, RAP2B, RARS1, RASSF1, RASSF5, RAVER1, RBBP4, RBBP6, RBBP7, RBM12B, RBM14, RBM15, RBM15B, RBM22, RBM25, RBM28,
RBM3, RBM34, RBM39, RBM4, RBM4B, RBM7, RBMX, RBMXL2, RCBTB1, RCC1, RCC2, RCN2, RECQL4, RFC1, RFC2, RFC4, RIPK2, RNPS1, RO60, ROCK2, RPA1, RPL10, RPL10A, RPL10L, RPL11,
RPL12, RPL13, RPL13A, RPL13AP3, RPL14, RPL15, RPL17, RPL18, RPL18A, RPL19, RPL21, RPL22, RPL23, RPL23A, RPL24, RPL26, RPL26L1, RPL27, RPL27A, RPL28, RPL3, RPL30, RPL31, RPL32, RPL34,
RPL35, RPL35A, RPL36, RPL36A, RPL36AL, RPL37A, RPL38, RPL4, RPL5, RPL6, RPL7, RPL7A, RPL8, RPLP0, RPLP1, RPLP2, RPN1, RPS10, RPS11, RPS12, RPS13, RPS14, RPS15A, RPS16, RPS17,
RPS18, RPS19, RPS2, RPS20, RPS21, RPS23, RPS24, RPS25, RPS26, RPS27, RPS27L, RPS28, RPS3, RPS3A, RPS4X, RPS5, RPS6, RPS7, RPS8, RPS9, RPSA, RPTN, RRM2, RRP1, RSL1D1,
RTCB, RTRAF, RUVBL1, RUVBL2, RYK, S100A6, S100A7, S100A8, S100A9, SAFB, SAFB2, SAMHD1, SAR1B, SARNP, SARS1, SART3, SCAP, SCIN, SCRIB, SDCBP, SDHA, SDHAF2, SDHB, SEC23A, SEC23B,
SEC24A, SEC24B, SEC24C, SEC31A, SEC61A1, SEC61A2, SEPTIN7, SERBP1, SERPINA12, SERPINB3, SERPINH1, SERTAD4, SET, SF1, SF3A1, SF3B3, SF3B4, SFPQ, SFXN3, SGO2, SH3RF2, SHC1, SHMT1, SHMT2, SIK2,
SKA1, SKA2, SKA3, SLC16A1, SLC25A13, SLC25A3, SLC25A4, SLC25A5, SLC25A6, SLC2A1, SLIRP, SMARCA4, SMARCA5, SMARCB1, SMARCC1, SMARCC2, SMC1A, SMC4, SMCHD1, SMU1, SND1, SNHG32, SNRNP200, SNRNP27, SNRNP70,
SNRPA, SNRPB, SNRPC, SNRPD1, SNRPD2, SNRPD3, SNRPE, SNRPF, SNRPG, SNX3, SNX4, SOS1, SPAG17, SPATA7, SPECC1, SPECC1L, SPTAN1, SPTBN1, SQOR, SQSTM1, SRI, SRM, SRP14, SRP9, SRPX,
SRRM2, SRRT, SRSF1, SRSF10, SRSF11, SRSF2, SRSF3, SRSF4, SRSF5, SRSF6, SRSF7, SRSF9, SSB, SSBP1, SSR4, SSRP1, ST13P4, STAT1, STAT5B, STAU1, STBD1, STIP1, STK3, STK4, STMN1,
STOM, STON2, STRAP, STRBP, SUGP2, SUMO1, SVIL, SYK, SYNCRIP, SYNPO, TAF1, TAF15, TAGLN2, TAOK2, TARDBP, TARS1, TBC1D15, TBC1D2B, TCERG1, TCP1, TECR, TERF1, TERF2, TFAM, TFG,
TGM1, TGM3, THEM6, THOC6, THRAP3, TIA1, TIAL1, TIAM1, TIMM50, TIMP2, TJP1, TJP3, TMA7, TMC1, TMEM160, TMOD3, TMPO, TNIK, TNPO1, TNRC6B, TOMM34, TOP1, TOP2A, TP53, TP53BP1,
TPM1, TPM2, TPM3, TPM4, TPR, TRA2A, TRAF6, TRAP1, TRIM21, TRIM28, TRIM41, TRIM45, TRIP12, TSLIG3A, TSLIG3B, TSR2, TTBK2, TTC9C, TTLL12, TTN, TUBA1A, TUBA1B, TUBA1C, TUBA3C, TUBA4A,
TUBB, TUBB1, TUBB2A, TUBB3, TUBB4A, TUBB4B, TUBB6, TUFM, TUT4, TXN, TYMS, U2AF1, U2AF2, UACA, UBA5, UBA52, UBAP2L, UBB, UBC, UBE2C, UBE2L3, UBE2M, UBE2NL, UBL5, UBR4,
UCHL3, UCK2, UGDH, UNC80, UPF1, USP9X, UTP18, VAMP8, VAPA, VARS1, VASP, VAV2, VAV3, VCAM1, VCL, VCP, VDAC1, VDAC2, VHL, VIM, VKORC1, VPS35, VPS4A, VPS54, VSIG8,
VTA1, WBP2, WDR1, WDR36, WDR48, WDR5, WDR62, WDR77, WFS1, WSB1, XPNPEP3, XPO1, XPO5, XRCC5, XRCC6, XRN2, YAE1, YARS1, YBX1, YBX3, YES1, YLPM1, YTHDF2, YWHAB, YWHAE,
YWHAZ, ZC3HAV1, ZCCHC8, ZNF207, ZNF326, ZNF638, ZRANB2, ZYX

Link: http://www.ncbi.nlm.nih.gov/gene/5110
